Organism: Homo sapiens
Source: Enrichr library Jensen COMPARTMENTS
Set type: proteins located in a subcellular compartment
Resource: http://compartments.jensenlab.org/

Genes (72):
SEC24B, TOR1AIP2, SLC8A1, EXOC1, GOLT1A, RBPJ, AOX1, KDELR1, ATP7A, RTN4, WNT5A, SEC13, SUGP1, LMAN1, SEC16B, ATP5PB, NSF, GOLGA2, ATL1, STIM2, VTRNA1, ATP2B2, STIM1, OSBP, TRPC1,
LBR, GOLPH3, BCAP31, GOLGB1, OXA1L, ZYX, MSMP, ETV5, DERL2, FKBP1C, RTN1, TFG, OSBPL3, ALOX5AP, FZD1, ORAI1, KCNB1, TOR1A, STX5, GOSR1, IQGAP1, PUM3, DNAJC6, SLC8A3, REEP5,
REEP1, CANX, PEX3, PLCD1, EXOC3, AMFR, TGOLN2, YKT6, DNM1, NUP210, ZDHHC6, SEC63, TOR1AIP1, LNPK, VSX2, EXOC4, TENT4A, BET1, GOLT1B, SEC61A1, SCN10A, OCA2

Gene set: Cortical endoplasmic reticulum
